Set: negative regulation of cell growth (GO:0030308)
Species: Drosophila melanogaster
Database: FlyEnrichr library GO Biological Process GeneRIF Predicted zscore
Set type: genes predicted for the term from their co-expression with genes already linked to it

Genes (9):
Cap-H2 Tollo kuz pod1 Wnt5 CtBP kug Src42A Nipped-A
